Regurgitation
Homo sapiens, Harmonizome dataset DisGeNET Gene-Phenotype Associations

Link: https://www.disgenet.org/browser/0/1/0/C2004489
Set type: phenotype
Association: gene-phenotype associations curated from genetic association studies
Measurement: genetic association by data aggregation from genome-wide association and other genetic association studies

Genes (60):
GALNT1 ACTB MPLKIP WDR20 SEPTIN1 ATP12A VWF ADRB2 ESR1 HEY2 FBN1 RHD NR3C2 REN FSTL1 CYP11B2 HTRA2 HLA-C SMN1 CAD ABCB4 MAP6 CLDN7 LMCD1 FOXD1
SCD STS IGF1 SLBP HLA-DRB1 GLIS1 TGFBR2 TNFRSF11B ATP4A TLX2 POTEF HDLBP CLDN1 AZU1 GRK2 FRY PVR HEBP1 STAM2 SMUG1 CTNNB1 SMN2 CKB LDHA AVP
SLN GADD45A MMP3 PLTP TRIM21 TNF RBM45 PECAM1 PITX1 MYH7
